# MP:0002132 abnormal respiratory system morphology

Organism: Mus musculus
Source: Enrichr library MGI Mammalian Phenotype 2017
Set type: genes associated with a phenotype

Genes (14):
- Rag1 (recombination activating 1)
- Fgf10 (fibroblast growth factor 10)
- Ift74 (intraflagellar transport 74)
- Scgb1a1 (secretoglobin, family 1A, member 1)
- Tcra (T cell receptor alpha chain)
- Dync2h1 (dynein cytoplasmic 2 heavy chain 1)
- Shh (sonic hedgehog signaling molecule)
- Eda (ectodysplasin-A)
- Tbx21 (T-box 21)
- Jmjd6 (jumonji domain containing 6)
- Dsg3 (desmoglein 3)
- Tlr4 (toll-like receptor 4)
- Hoxa3 (homeobox A3)
- Prdx6 (peroxiredoxin 6)
